Organism: Homo sapiens
Source: miEAA, miRTarBase mature

microRNAs (44):
hsa-miR-195-5p hsa-let-7a-2-3p hsa-miR-744-5p hsa-miR-320a-3p hsa-miR-505-3p hsa-miR-6731-5p hsa-miR-5702 hsa-miR-424-5p hsa-let-7b-5p hsa-miR-4441 hsa-miR-15a-5p hsa-miR-6827-5p hsa-miR-16-5p hsa-miR-330-3p hsa-miR-497-5p hsa-miR-4756-5p hsa-miR-4537 hsa-miR-484 hsa-let-7g-3p hsa-miR-3162-5p hsa-miR-6838-5p hsa-miR-8085 hsa-miR-6776-5p hsa-miR-1909-3p hsa-miR-1321
hsa-miR-15b-5p hsa-miR-6722-3p hsa-miR-3175 hsa-miR-4739 hsa-miR-5589-5p hsa-miR-3125 hsa-miR-6501-3p hsa-miR-6754-5p hsa-miR-4270 hsa-miR-3916 hsa-miR-1207-3p hsa-miR-885-3p hsa-miR-6836-5p hsa-miR-6760-5p hsa-miR-3928-3p hsa-miR-98-5p hsa-miR-6741-5p hsa-miR-6859-5p hsa-miR-6132

microRNA set: CLUH
